GO term: positive regulation of adiponectin secretion
Species: Macaca mulatta
Database: Gene Ontology annotations
Description: Any process that activates or increases the frequency, rate or extent of the regulated release of adiponectin from a cell.
Identifier: GO:0070165
Synonyms: up regulation of adiponectin secretion; up-regulation of adiponectin secretion; upregulation of adiponectin secretion
Parent terms: is a positive regulation of hormone secretion; is a positive regulation of protein secretion; is a positive regulation of multicellular organismal process; is a regulation of adiponectin secretion
Regulates: positively regulates adiponectin secretion
Aspect: biological process
Evidence codes: IEA electronic annotation

Genes annotated directly (1):
- C1QTNF3 (C1q and TNF related 3): involved in, IEA
